petrosal placode
Mus musculus, Alliance of Genome Resources curated wild-type expression

Identifier: EMAPA:36758
Parent terms: is a epibranchial placode
Aspect: anatomical structure

Genes expressed here (14):
- App (amyloid beta precursor protein): (TS15, immunohistochemistry) PMID:8207383
- Cdkn1a (cyclin dependent kinase inhibitor 1A): (TS15, immunohistochemistry) PMID:37345578; (TS17, immunohistochemistry) PMID:37345578
- Dll1 (delta like canonical Notch ligand 1): (TS15, RNA in situ) PMID:9539123; (TS14, RNA in situ) PMID:9539122
- Isl1 (ISL1 transcription factor, LIM/homeodomain): (TS17, immunohistochemistry) PMID:22102600; (TS15, immunohistochemistry) PMID:22102600
- Mki67 (antigen identified by monoclonal antibody Ki 67): (TS17, immunohistochemistry) PMID:37345578
- Neurod1 (neurogenic differentiation 1): (TS15, RNA in situ) PMID:9539123; (TS14, RNA in situ) PMID:9539122
- Neurog1 (neurogenin 1): (TS14, RNA in situ) PMID:9539122; (TS15, RNA in situ) PMID:9539123; 1 more
- Neurog2 (neurogenin 2): (TS15, RNA in situ) PMID:9539123; (TS15, RNA in situ) PMID:9539122; 4 more
- Nhlh1 (nescient helix loop helix 1): (TS14, RNA in situ) PMID:9539122; (TS14, knock-in reporter) PMID:17004922
- Nhlh2 (nescient helix loop helix 2): (TS14, knock-in reporter) PMID:17004922
- Pax8 (paired box 8): (TS17, immunohistochemistry) PMID:37345578
- Phox2a (paired-like homeobox 2a): (TS15, RNA in situ) PMID:8922421; (TS17, immunohistochemistry) PMID:8922421; 2 more
- Phox2b (paired-like homeobox 2b): (TS14, immunohistochemistry) PMID:22102600; (TS17, immunohistochemistry) PMID:22102600; 1 more
- Sox10 (SRY (sex determining region Y)-box 10): (TS14, immunohistochemistry) PMID:22102600; (TS15, RNA in situ) PMID:24315854
